Organism: Mus musculus
Source: miEAA, NPInter mature

microRNAs (3):
- mmu-miR-882
- mmu-miR-3473a
- mmu-miR-185-5p

microRNA set: Gm14198
